Organism: Homo sapiens
Source: Enrichr library Orphanet Augmented 2021
Set type: genes associated with a disease
Resource: http://www.orphadata.org/

Genes (102):
ABL1, ADCY6, AGRN, AMOTL2, ANKRD52, AP3D1, ARFGAP1, ARHGAP35, ARHGEF17, B4GALT2, BLTP2, CASKIN2, CDC42BPB, CEP170B, CHPF, CLSTN1, CLUH, CNOT12, COL6A1, COPG1, CUL7, DAB2IP, DAG1, DCTN1, DLG5,
DMPK, DYNC1H1, EXOC7, FLNB, GANAB, GBF1, GCN1, GIPC1, GLIS2, GPC1, GTF3C1, HDLBP, HSPG2, IFT140, INTS1, KIF1C, KIF7, KLC2, KLHL25, LAMB2, LLGL1, LRRC8A, LSS, LZTR1, LZTS2,
MAP4, MAST2, MBTPS1, MEGF8, MPRIP, MTSS2, MXRA8, NDST1, NEURL4, NFE2L1, NLGN2, NUMA1, PCDHGC3, PCNX3, PKD1, PKD1P1, PLEC, PLXNA1, PLXNB1, POLG, POMGNT1, PRICKLE2, PRPF40B, PRRC2A, PRRC2B,
PTPRU, RAB11FIP3, RAI1, RHBDF1, RRBP1, RUSF1, SBF1, SCRIB, SEPTIN8, SGSM2, SIX5, SLC12A4, SMG5, SMG6, SPTAN1, SUN1, TAOK2, TBC1D9B, TMEM184B, TNPO2, TNS2, TRIO, UBA1, USP5, WFS1,
ZC3H7B, ZNF512B

Set: Progressive myoclonic epilepsy type 5 ORPHA:402082
